microRNA set: Tlx2
Species: Mus musculus
Database: miEAA, miRTarBase mature

microRNAs (2):
- mmu-miR-1a-3p
- mmu-miR-703
